Cell type: Neuron, Cortex
Species: Homo sapiens
Database: CellMarker 2.0
Cell Ontology: CL:0000540
Papers: The TMEM106B FTLD-protective variant, rs1990621, is also associated with increased neuronal proportion. Acta neuropathologica 2019 (PMID 31456032) | A multiresolution framework to characterize single-cell state landscapes. Nature communications 2020 (PMID 33106496) | Convergent genomic and pharmacological evidence of PI3K/GSK3 signaling alterations in neurons from schizophrenia patients. Neuropsychopharmacology : official publication of the American College of 2020 (PMID 33288841) | Human ALS/FTD brain organoid slice cultures display distinct early astrocyte and targetable neuronal pathology. Nature neuroscience 2021 (PMID 34675437)
Tissue: Cortex
Condition: normal

Marker genes (11):
- CCK (cholecystokinin): experiment (PMID 31456032)
- CUX2 (cut like homeobox 2): experiment (PMID 33106496)
- GAD1 (glutamate decarboxylase 1): experiment (PMID 31456032)
- LINGO2 (leucine rich repeat and Ig domain containing 2): experiment (PMID 33106496)
- MAP2 (microtubule associated protein 2): experiment (PMID 33288841)
- SLC17A7 (solute carrier family 17 member 7): experiment (PMID 33288841)
- SST (somatostatin): experiment (PMID 33106496)
- STMN2 (stathmin 2): experiment (PMID 31456032)
- SYN1 (synapsin I): experiment (PMID 31456032)
- SYT1 (synaptotagmin 1): experiment (PMID 31456032)
- TUJ: experiment (PMID 34675437)
